Organism: Homo sapiens
Source: Enrichr library Jensen TISSUES
Set type: genes or proteins expressed in a tissue or cell type
Resource: http://tissues.jensenlab.org/

Genes (12):
MISP, NUP153, SH2D1A, CR2, FRMD3, NISCH, FCER2, RFXANK, MYBPH, IKBIP, GOLIM4, KMT5B

Gene list: B95-8_cell
